# Meiotic chromosomal passenger complex (CPC-MEI)

Organism: Drosophila melanogaster
Source: FlyBase gene groups

Members (4):
- Incenp (Inner centromere protein)
- Det (Deterin)
- aust (australin)
- aurB (aurora B)

Identifier: FBgg0001834
Parent terms: subgroup of Chromosomal passenger complexes (CPC)
